Compound: JNK INHIBITOR VIII
Species: Homo sapiens
Database: DGIdb

Targets (7):
- CDK2 (cyclin dependent kinase 2): DTC
- MAPK1 (mitogen-activated protein kinase 1): DTC
- MAPK10 (mitogen-activated protein kinase 10): inhibitor; GuideToPharmacology
- MAPK8 (mitogen-activated protein kinase 8): inhibitor; DTC, GuideToPharmacology
- RPS6KB1 (ribosomal protein S6 kinase B1): DTC
- MAPK9 (mitogen-activated protein kinase 9): inhibitor; DTC, GuideToPharmacology
- PRKD2 (protein kinase D2): DTC
